# Dlg5

Organism: Mus musculus
Source: miEAA, miRTarBase mature

microRNAs (2):
- mmu-miR-26a-5p
- mmu-miR-30e-5p
